Organism: Xenopus laevis
Source: Alliance of Genome Resources disease annotations
Evidence codes: IEA electronic annotation

Associated genes (2):
- ddhd1.L (DDHD domain containing 1 L homeolog): implicated via orthology, IEA based on DDHD1 (Hsa)
- ddhd1.S (DDHD domain containing 1 S homeolog): implicated via orthology, IEA based on DDHD1 (Hsa)

Disease: hereditary spastic paraplegia 28
A hereditary spastic paraplegia that has material basis in mutation in the DDHD1 gene on chromosome 14q22.
Identifier: DOID:0110779
Synonyms: autosomal recessive spastic paraplegia 28; autosomal recessive spastic paraplegia type 28; SPG28
Parent terms: is a autosomal recessive disease; is a hereditary spastic paraplegia
